Organism: Pseudomonas aeruginosa PAO1
Source: Gene Ontology annotations
Aspect: biological process
Evidence codes: IBA biological aspect of ancestor; IDA direct assay; IEA electronic annotation; IMP mutant phenotype

Genes annotated directly (6):
- arcC (carbamate kinase): involved in, IEA
- aruB (N-succinylarginine dihydrolase): involved in, IEA
- aruC (acetylornithine aminotransferase): involved in, IEA
- dauA (FAD-dependent catabolic D-arginine dehydrogenase DauA): involved in, IMP PMID:19850617; IDA PMID:20809650
- dauB (NAD(P)H-dependent anabolic L-arginine dehydrogenase DauB): involved in, IMP PMID:19139398; IMP PMID:19850617
- PA1195 (hypothetical protein): involved in, IEA; IBA

Further genes annotated to more specific terms (26):
arcB aruE PA4983 gpuA PA5390 arcD speA aruS argB argE aruI PA0530 carB aruD arcA aruF carA argC argG gbuA argH argJ argA aruH argF
aruG

GO term: arginine metabolic process
The chemical reactions and pathways involving arginine, 2-amino-5-(carbamimidamido)pentanoic acid.
Identifier: GO:0006525
Synonyms: arginine metabolism
Parent terms: is a amino acid metabolic process; is a carboxylic acid metabolic process
Child terms with annotated genes: L-arginine biosynthetic process (14); L-arginine catabolic process (17)
